# generation of precursor metabolites and energy (GO:0006091)

Organism: Homo sapiens
Source: miEAA, GO Annotations indirect mature

microRNAs (521):
hsa-miR-6799-5p, hsa-miR-6882-3p, hsa-miR-6512-3p, hsa-miR-7150, hsa-miR-548x-5p, hsa-miR-129-5p, hsa-miR-6821-3p, hsa-miR-6779-5p, hsa-miR-371b-3p, hsa-miR-122-5p, hsa-miR-6873-5p, hsa-miR-6852-5p, hsa-miR-6742-3p, hsa-miR-3910, hsa-miR-3157-5p, hsa-miR-4438, hsa-miR-1244, hsa-miR-4510, hsa-miR-4511, hsa-miR-105-5p, hsa-miR-7853-5p, hsa-miR-361-5p, hsa-miR-1293, hsa-miR-4651, hsa-miR-579-3p,
hsa-miR-6878-5p, hsa-miR-6133, hsa-miR-520h, hsa-miR-6890-3p, hsa-miR-6127, hsa-miR-891a-3p, hsa-miR-1-3p, hsa-miR-4711-5p, hsa-miR-4723-3p, hsa-miR-4423-3p, hsa-miR-98-5p, hsa-miR-4735-5p, hsa-miR-6751-3p, hsa-miR-4649-3p, hsa-miR-6716-3p, hsa-miR-107, hsa-miR-615-3p, hsa-miR-484, hsa-miR-4728-5p, hsa-miR-3926, hsa-miR-302c-5p, hsa-miR-555, hsa-miR-4786-5p, hsa-miR-664b-3p, hsa-miR-6817-3p,
hsa-miR-6738-5p, hsa-miR-4772-3p, hsa-miR-221-3p, hsa-miR-3128, hsa-miR-4794, hsa-miR-6742-5p, hsa-miR-6875-3p, hsa-miR-5692c, hsa-miR-4251, hsa-miR-93-5p, hsa-miR-6787-5p, hsa-miR-1207-3p, hsa-miR-6785-5p, hsa-miR-539-5p, hsa-miR-506-3p, hsa-miR-6783-3p, hsa-miR-216b-5p, hsa-miR-4447, hsa-miR-186-3p, hsa-miR-519b-3p, hsa-miR-3974, hsa-miR-6873-3p, hsa-miR-6788-3p, hsa-miR-6884-5p, hsa-miR-1199-5p,
hsa-miR-6747-3p, hsa-miR-4795-3p, hsa-miR-4311, hsa-miR-3133, hsa-miR-3145-5p, hsa-miR-4766-5p, hsa-miR-605-3p, hsa-miR-939-3p, hsa-miR-127-5p, hsa-miR-1185-2-3p, hsa-miR-6794-3p, hsa-miR-30a-5p, hsa-miR-4524b-5p, hsa-miR-205-3p, hsa-miR-3074-5p, hsa-miR-30d-5p, hsa-miR-1238-3p, hsa-miR-8063, hsa-miR-216a-5p, hsa-miR-3165, hsa-miR-383-3p, hsa-miR-423-5p, hsa-miR-6849-3p, hsa-miR-4793-5p, hsa-miR-25-3p,
hsa-miR-335-3p, hsa-miR-1233-3p, hsa-miR-663a, hsa-miR-544b, hsa-miR-3173-5p, hsa-miR-5011-5p, hsa-miR-5003-3p, hsa-miR-4779, hsa-miR-944, hsa-miR-1273h-3p, hsa-miR-1288-5p, hsa-miR-3689b-3p, hsa-miR-7855-5p, hsa-miR-3606-3p, hsa-miR-190a-3p, hsa-miR-6782-5p, hsa-miR-7110-3p, hsa-miR-148b-3p, hsa-miR-4739, hsa-miR-8081, hsa-miR-1226-3p, hsa-miR-1297, hsa-miR-24-3p, hsa-miR-125a-5p, hsa-miR-2278,
hsa-miR-7152-5p, hsa-miR-6731-5p, hsa-miR-4665-3p, hsa-miR-4468, hsa-miR-2467-3p, hsa-miR-1910-3p, hsa-miR-1301-3p, hsa-let-7f-2-3p, hsa-miR-548g-5p, hsa-miR-6513-5p, hsa-miR-30c-1-3p, hsa-miR-3689a-3p, hsa-miR-125b-5p, hsa-miR-3156-5p, hsa-miR-212-5p, hsa-miR-375-3p, hsa-miR-6771-3p, hsa-miR-4483, hsa-miR-646, hsa-miR-103a-3p, hsa-miR-146b-3p, hsa-miR-3689c, hsa-miR-6765-3p, hsa-miR-640, hsa-miR-4793-3p,
hsa-miR-183-3p, hsa-miR-485-5p, hsa-miR-4433a-3p, hsa-miR-497-5p, hsa-miR-302e, hsa-miR-603, hsa-miR-608, hsa-miR-6887-5p, hsa-miR-887-5p, hsa-miR-520g-3p, hsa-miR-6812-3p, hsa-miR-6740-3p, hsa-miR-4275, hsa-miR-622, hsa-let-7a-3p, hsa-miR-6769b-5p, hsa-miR-26b-5p, hsa-miR-670-3p, hsa-miR-4470, hsa-miR-300, hsa-miR-7162-3p, hsa-miR-3679-3p, hsa-miR-153-5p, hsa-miR-1827, hsa-miR-6768-5p,
hsa-miR-298, hsa-miR-7151-3p, hsa-miR-520f-3p, hsa-miR-324-3p, hsa-miR-491-5p, hsa-miR-3913-5p, hsa-miR-5004-3p, hsa-miR-100-3p, hsa-miR-5585-3p, hsa-miR-526b-3p, hsa-miR-1321, hsa-miR-1296-5p, hsa-miR-511-3p, hsa-miR-4715-3p, hsa-miR-382-3p, hsa-miR-6825-5p, hsa-miR-552-5p, hsa-miR-15b-5p, hsa-miR-6516-5p, hsa-miR-200c-3p, hsa-miR-4326, hsa-miR-302a-3p, hsa-miR-101-3p, hsa-miR-139-3p, hsa-miR-6888-5p,
hsa-miR-4763-3p, hsa-miR-374a-3p, hsa-miR-6807-5p, hsa-miR-320a-3p, hsa-miR-26a-5p, hsa-miR-627-3p, hsa-miR-3613-3p, hsa-miR-7976, hsa-miR-4537, hsa-miR-4683, hsa-miR-488-3p, hsa-miR-377-5p, hsa-miR-450a-1-3p, hsa-miR-802, hsa-miR-27b-5p, hsa-miR-106b-5p, hsa-miR-619-5p, hsa-miR-6838-5p, hsa-miR-6748-3p, hsa-miR-4691-5p, hsa-miR-6499-3p, hsa-miR-548f-5p, hsa-miR-664a-5p, hsa-miR-5586-5p, hsa-miR-33a-5p,
hsa-let-7f-5p, hsa-miR-548s, hsa-miR-3065-3p, hsa-miR-8066, hsa-miR-221-5p, hsa-miR-6502-3p, hsa-miR-7113-5p, hsa-miR-5571-5p, hsa-miR-5692b, hsa-miR-3190-5p, hsa-miR-6766-5p, hsa-miR-106b-3p, hsa-miR-1276, hsa-miR-7161-3p, hsa-miR-551b-5p, hsa-miR-6716-5p, hsa-miR-6780a-5p, hsa-miR-193b-3p, hsa-miR-6129, hsa-miR-17-5p, hsa-miR-195-5p, hsa-miR-4646-5p, hsa-miR-6885-5p, hsa-miR-632, hsa-miR-3141,
hsa-miR-520a-3p, hsa-miR-590-3p, hsa-miR-519c-3p, hsa-miR-4738-3p, hsa-miR-4698, hsa-miR-628-5p, hsa-miR-4768-3p, hsa-miR-20a-5p, hsa-miR-7106-5p, hsa-miR-7109-5p, hsa-miR-150-5p, hsa-miR-548e-5p, hsa-miR-302c-3p, hsa-miR-650, hsa-miR-3182, hsa-miR-3934-5p, hsa-miR-8086, hsa-miR-3200-5p, hsa-miR-455-3p, hsa-miR-520b-3p, hsa-miR-6086, hsa-miR-519a-3p, hsa-miR-1185-1-3p, hsa-miR-3151-5p, hsa-miR-4279,
hsa-miR-6732-3p, hsa-miR-1228-5p, hsa-miR-6796-5p, hsa-miR-433-5p, hsa-miR-3183, hsa-miR-4668-5p, hsa-miR-1247-3p, hsa-miR-6881-3p, hsa-miR-7159-3p, hsa-miR-4736, hsa-miR-1343-3p, hsa-miR-520d-3p, hsa-miR-4472, hsa-let-7b-5p, hsa-miR-302b-3p, hsa-miR-4659a-3p, hsa-miR-449c-3p, hsa-miR-3144-3p, hsa-miR-1914-3p, hsa-miR-7153-3p, hsa-miR-4482-3p, hsa-miR-4474-3p, hsa-miR-6130, hsa-miR-4252, hsa-miR-1273h-5p,
hsa-miR-381-3p, hsa-miR-6504-3p, hsa-miR-5699-3p, hsa-miR-6780a-3p, hsa-miR-302d-3p, hsa-miR-6792-3p, hsa-miR-5089-5p, hsa-miR-595, hsa-miR-503-5p, hsa-miR-142-3p, hsa-miR-331-3p, hsa-miR-4659b-3p, hsa-miR-889-3p, hsa-miR-429, hsa-miR-4685-5p, hsa-miR-6782-3p, hsa-miR-3622a-3p, hsa-miR-5697, hsa-miR-4777-3p, hsa-miR-152-3p, hsa-miR-4778-3p, hsa-miR-500a-3p, hsa-miR-4284, hsa-miR-424-5p, hsa-miR-30e-5p,
hsa-let-7f-1-3p, hsa-miR-1976, hsa-miR-7111-3p, hsa-miR-378a-5p, hsa-miR-6756-5p, hsa-miR-769-3p, hsa-miR-134-5p, hsa-miR-6778-3p, hsa-miR-4524a-5p, hsa-miR-92b-3p, hsa-miR-6720-5p, hsa-miR-4691-3p, hsa-miR-3941, hsa-miR-520e-3p, hsa-miR-519d-3p, hsa-miR-92a-3p, hsa-miR-4789-5p, hsa-miR-874-3p, hsa-miR-3913-3p, hsa-miR-6871-5p, hsa-miR-5694, hsa-miR-329-3p, hsa-let-7b-3p, hsa-miR-658, hsa-miR-20b-5p,
hsa-miR-339-3p, hsa-miR-15a-5p, hsa-miR-1284, hsa-miR-6881-5p, hsa-miR-8073, hsa-miR-1303, hsa-miR-6840-5p, hsa-miR-6878-3p, hsa-miR-6757-5p, hsa-miR-30b-5p, hsa-miR-214-5p, hsa-miR-30a-3p, hsa-miR-4756-5p, hsa-miR-98-3p, hsa-miR-5194, hsa-miR-6799-3p, hsa-miR-1225-3p, hsa-miR-4747-5p, hsa-miR-6511a-5p, hsa-miR-6769b-3p, hsa-miR-4258, hsa-miR-636, hsa-miR-193a-5p, hsa-miR-30c-5p, hsa-miR-30e-3p,
hsa-miR-628-3p, hsa-miR-3201, hsa-miR-6821-5p, hsa-miR-7854-3p, hsa-miR-5197-3p, hsa-miR-433-3p, hsa-miR-339-5p, hsa-miR-3658, hsa-miR-4719, hsa-miR-3122, hsa-miR-421, hsa-miR-6837-5p, hsa-miR-20a-3p, hsa-miR-3678-3p, hsa-miR-204-3p, hsa-miR-320b, hsa-miR-328-5p, hsa-miR-4775, hsa-miR-25-5p, hsa-miR-5196-5p, hsa-miR-1272, hsa-miR-1265, hsa-miR-136-5p, hsa-miR-365a-3p, hsa-miR-744-5p,
hsa-miR-4421, hsa-miR-210-3p, hsa-miR-4695-3p, hsa-miR-3146, hsa-miR-106a-5p, hsa-miR-4276, hsa-miR-6788-5p, hsa-miR-576-5p, hsa-miR-513a-3p, hsa-miR-508-5p, hsa-miR-7977, hsa-miR-151b, hsa-miR-6867-5p, hsa-miR-362-3p, hsa-miR-4493, hsa-miR-8084, hsa-miR-513c-3p, hsa-miR-4753-3p, hsa-miR-4722-3p, hsa-miR-32-3p, hsa-miR-34a-3p, hsa-miR-138-2-3p, hsa-miR-6736-3p, hsa-miR-29b-3p, hsa-miR-374b-5p,
hsa-miR-6795-5p, hsa-miR-186-5p, hsa-miR-345-3p, hsa-miR-219b-3p, hsa-miR-6790-3p, hsa-miR-6787-3p, hsa-miR-3714, hsa-miR-6089, hsa-miR-149-3p, hsa-miR-4465, hsa-miR-34a-5p, hsa-miR-629-3p, hsa-miR-548aj-5p, hsa-miR-130b-5p, hsa-miR-6769a-5p, hsa-miR-16-5p, hsa-miR-3123, hsa-miR-3064-3p, hsa-miR-138-5p, hsa-miR-30d-3p, hsa-miR-607, hsa-miR-125a-3p, hsa-miR-335-5p, hsa-miR-875-5p, hsa-miR-363-5p,
hsa-miR-548b-3p, hsa-miR-6883-5p, hsa-miR-4312, hsa-miR-4789-3p, hsa-miR-3622b-3p, hsa-miR-4436b-5p, hsa-miR-4720-3p, hsa-miR-1305, hsa-miR-23a-5p, hsa-miR-324-5p, hsa-miR-3118, hsa-miR-218-5p, hsa-miR-1207-5p, hsa-miR-3185, hsa-miR-1304-3p, hsa-miR-1908-5p, hsa-miR-155-5p, hsa-miR-1250-3p, hsa-miR-302f, hsa-miR-3919, hsa-miR-365b-3p, hsa-miR-6509-3p, hsa-miR-200b-3p, hsa-miR-148a-3p, hsa-miR-6811-3p,
hsa-miR-6134, hsa-miR-372-3p, hsa-miR-4303, hsa-miR-652-3p, hsa-miR-181a-5p, hsa-miR-124-3p, hsa-miR-1234-3p, hsa-miR-6727-3p, hsa-miR-6882-5p, hsa-miR-30c-2-3p, hsa-miR-764, hsa-miR-23b-5p, hsa-miR-7703, hsa-miR-660-3p, hsa-miR-7107-5p, hsa-miR-6748-5p, hsa-miR-92b-5p, hsa-miR-6746-3p, hsa-miR-4712-3p, hsa-miR-7112-3p, hsa-miR-342-3p, hsa-miR-520c-3p, hsa-miR-4480, hsa-miR-30b-3p, hsa-miR-6128,
hsa-miR-374a-5p, hsa-miR-126-5p, hsa-miR-373-3p, hsa-miR-151a-5p, hsa-miR-1228-3p, hsa-miR-149-5p, hsa-miR-501-3p, hsa-let-7e-5p, hsa-miR-766-3p, hsa-miR-6514-3p, hsa-miR-3938, hsa-miR-3612, hsa-miR-6745, hsa-miR-6126, hsa-miR-8485, hsa-miR-4452, hsa-miR-369-3p, hsa-miR-409-5p, hsa-miR-8085, hsa-miR-5196-3p, hsa-miR-520f-5p
